# Regulation of Platelet-Derived Growth Factor Receptor Signaling Pathway (GO:0010640)

Organism: Homo sapiens
Source: Enrichr library GO Biological Process 2026
Set type: genes annotated to a Gene Ontology biological process
Resource: http://www.geneontology.org/

Genes (16):
ADIPOQ, APOD, APOE, CBL, CBLB, F3, F7, HGS, IFT20, IL1B, IL1R1, NDRG4, NHERF1, PTGIR, PTPRJ, SNCA
